# leptospirosis

Organism: Rattus norvegicus
Source: Rat Genome Database disease ontology annotations
Evidence codes: IEP expression pattern; ISO sequence orthology

A primary bacterial infectious disease that involves systemic infection, has material basis in Leptospira, which is transmitted by contact with water, food, or soil containing urine from the infected animals. The infection has symptom jaundice, has symptom chills, has symptom fever, has symptom muscle pain, and has symptom hepatomegaly.

Genes annotated directly (8):
- Ada (adenosine deaminase): IEP PMID:21320715
- F2 (coagulation factor II, thrombin): ISO PMID:18171258 | severity, ISO PMID:20002620
- Mbl2 (mannose binding lectin 2): severity, ISO PMID:19330263
- Il1b (interleukin 1 beta): ISO PMID:22323544
- Tlr2 (toll-like receptor 2): ISO PMID:19635914
- Ache (acetylcholinesterase): IEP PMID:21921108
- Tlr4 (toll-like receptor 4): ISO PMID:16428731; ISO PMID:19635914
- Bche (butyrylcholinesterase): IEP PMID:21921108

Identifier: DOID:2297
Synonyms: cane cutter fever; Fort Bragg fever; leptospira canicola infection; leptospira canicola infections; leptospiroses; leptospirosis canicola
Parent terms: is a primary bacterial infectious disease; is a Spirochaetales Infections; is a Gram-Negative Bacterial Infections
